Organism: Homo sapiens
Source: Harmonizome dataset DisGeNET Gene-Disease Associations
Set type: disease
Association: gene-disease associations curated from genetic association studies
Measurement: genetic association by data aggregation from genome-wide association and other genetic association studies

Genes (13):
- BAP1 (BRCA1 associated deubiquitinase 1)
- BRCA1 (BRCA1 DNA repair associated)
- CD274 (CD274 molecule)
- COASY (Coenzyme A synthase)
- CTLA4 (cytotoxic T-lymphocyte associated protein 4)
- DNER (delta/notch like EGF repeat containing)
- GNAQ (G protein subunit alpha q)
- HDAC9 (histone deacetylase 9)
- HGF (hepatocyte growth factor)
- IGF1 (insulin like growth factor 1)
- MAP2K7 (mitogen-activated protein kinase kinase 7)
- MET (MET proto-oncogene, receptor tyrosine kinase)
- PTEN (phosphatase and tensin homolog)

Set: Advanced Uveal Melanoma
Link: https://www.disgenet.org/browser/0/1/0/C4725092
